RNR2
Homo sapiens, Harmonizome dataset Hub Proteins Protein-Protein Interactions

RNA, ribosomal cluster 2. The genes encoding the rRNA components of the ribosome are organized as tandem rDNA repeating units, designated RNR1 through RNR5, in the p12 region of chromosomes 13, 14, 15, 21 and 22. Each rDNA unit encodes a 45S rRNA which serves as the precursor for an 18S, 5.8S and 28S rRNA. The number of rDNA repeating units varies between individuals and from chromosome to chromosome, although usually 30 to 40 repeats are found on each chromosome. This ribosomal repeating unit located on chromosome 14 is not currently annotated on the reference genome. [provided by RefSeq, Mar 2009] (NCBI Entrez Gene Database, 6053)

Link: http://www.ncbi.nlm.nih.gov/gene/4550
Set type: hub protein
Association: protein-hub protein associations from aggregated protein-protein interaction data
Measurement: association by data aggregation

Genes (67):
SMC1A, ATP6V1B1, SEM1, ALG5, SPSB1, TIPRL, LSM4, RAB1A, RO60, HAGH, DUSP12, SF3B1, CACNB3, TPK1, ARL1, GPX1, CD40LG, NR4A2, POLR2B, CAP2, DPH3, GPD2, GET3, WDR43, SUGT1,
EXOSC8, PGM2, PPP1R7, RBBP5, GRIA1, CLPB, CYP19A1, PCSK2, CCL14, EXOSC1, OTUB1, ISYNA1, CCR4, DCPS, RNR4, TRIM21, RSPH1, DEFA1, PLP2, VSX2, EXOSC7, EXOSC2, SLA, ZPR1, CNOT1,
DPH1, UBE2N, ERCC1, TSEN15, GPX2, SKIC8, GINS2, DCP2, PTCH2, GAD1, CD248, SELENOK, MCM5, IDI1, SNX4, RPL13, AHSA2P
